GO term: porphyrin-containing compound metabolic process
Species: Homo sapiens
Database: Gene Ontology annotations
Description: The chemical reactions and pathways involving any member of a large group of derivatives or analogs of porphyrin. Porphyrins consists of a ring of four pyrrole nuclei linked each to the next at their alpha positions through a methine group.
Identifier: GO:0006778
Parent terms: is a tetrapyrrole metabolic process
Child terms with annotated genes: porphyrin-containing compound biosynthetic process (28); porphyrin-containing compound catabolic process (18); heme metabolic process (45); uroporphyrinogen III metabolic process (2)
Aspect: biological process
Evidence codes: IDA direct assay; IEA electronic annotation; IMP mutant phenotype

Genes annotated directly (5):
- ABCB6 (ATP binding cassette subfamily B member 6 (LAN blood group)): involved in, IDA PMID:27507172; IMP PMID:33007128; IEA
- ALAS1 (5'-aminolevulinate synthase 1): involved in, IEA
- ALAS2 (5'-aminolevulinate synthase 2): involved in, IEA
- CYP1A1 (cytochrome P450 family 1 subfamily A member 1): involved in, IEA
- UROD (uroporphyrinogen decarboxylase): involved in, IDA PMID:12071824

Further genes annotated to more specific terms (43):
- HPX (hemopexin)
- GSTA1 (glutathione S-transferase alpha 1)
- ALB (albumin)
- FLVCR1 (FLVCR choline and heme transporter 1)
- HMOX1 (heme oxygenase 1)
- HMBS (hydroxymethylbilane synthase)
- UROS (uroporphyrinogen III synthase)
- CPOX (coproporphyrinogen oxidase)
- SLC46A1 (solute carrier family 46 member 1)
- UGT1A1 (UDP glucuronosyltransferase family 1 member A1)
- COX15 (cytochrome c oxidase assembly factor COX15)
- TSPO (translocator protein)
- FECH (ferrochelatase)
- ABCC1 (ATP binding cassette subfamily C member 1 (ABCC1 blood group))
- FABP1 (fatty acid binding protein 1)
- RSAD1 (radical S-adenosyl methionine domain containing 1)
- SLCO2B1 (solute carrier organic anion transporter family member 2B1)
- SLCO1B3-SLCO1B7 (SLCO1B3-SLCO1B7 readthrough)
- PGRMC1 (progesterone receptor membrane component 1)
- BLVRB (biliverdin reductase B)
- ABCB10 (ATP binding cassette subfamily B member 10)
- AMBP (alpha-1-microglobulin/bikunin precursor)
- NFE2L1 (NFE2 like bZIP transcription factor 1)
- BDH2 (3-hydroxybutyrate dehydrogenase 2)
- SUCLA2 (succinate-CoA ligase ADP-forming subunit beta)
- TMEM14EP (transmembrane protein 14E, pseudogene)
- TMEM14C (transmembrane protein 14C)
- ALAD (aminolevulinate dehydratase)
- SLCO1B1 (solute carrier organic anion transporter family member 1B1)
- SLCO1B3 (solute carrier organic anion transporter family member 1B3)
- FXN (frataxin)
- ABCC2 (ATP binding cassette subfamily C member 2)
- COX10 (cytochrome c oxidase assembly factor heme A:farnesyltransferase COX10)
- SLC25A38 (solute carrier family 25 member 38)
- TMEM14DP (transmembrane protein 14D, pseudogene)
- PPOX (protoporphyrinogen oxidase)
- UGT1A4 (UDP glucuronosyltransferase family 1 member A4)
- BLVRA (biliverdin reductase A)
- TMEM14B (transmembrane protein 14B)
- HMOX2 (heme oxygenase 2)
- SLCO1B7 (solute carrier organic anion transporter family member 1B7 (putative))
- ATP5IF1 (ATP synthase inhibitory factor subunit 1)
- ABCB7 (ATP binding cassette subfamily B member 7)
